Organism: Mus musculus
Source: Mouse Genome Informatics, Mammalian Phenotype annotations of single-gene genotypes

Genes whose perturbation gives this phenotype (4):
- Foxn4 (forkhead box N4): Foxn4<tm1Xia>/Foxn4<tm1Xia> PMID:15363391
- Prox1 (prospero homeobox 1): Prox1<tm1Gco>/Prox1<tm1Gco> PMID:12692551
- Ptf1a (pancreas specific transcription factor, 1a): Ptf1a<tm1.1(cre)Cvw>/Ptf1a<tm1.1(cre)Cvw> PMID:17075007
- Rorb (RAR-related orphan receptor beta): Rorb<tm1.1Df>/Rorb<tm1.1Df> PMID:23652001; Rorb<tm1Mba>/Rorb<tm1Mba> PMID:25296752

Phenotype: absent retina horizontal cells
absence of the laterally interconnecting neurons in the outer plexiform layer of the retina that connect rods of one part of the retina with cones in another part of the retina
Identifier: MP:0008107
Synonyms: absent horizontal cells; absent retinal horizontal cells
Parent terms: is a abnormal retina horizontal cell morphology
